Organism: Homo sapiens
Source: miEAA, miRTarBase mature

microRNAs (93):
- hsa-miR-1305
- hsa-miR-130a-3p
- hsa-miR-130b-3p
- hsa-miR-1323
- hsa-miR-1343-5p
- hsa-miR-1468-3p
- hsa-miR-16-5p
- hsa-miR-186-5p
- hsa-miR-19a-3p
- hsa-miR-19b-3p
- hsa-miR-2113
- hsa-miR-26b-5p
- hsa-miR-28-5p
- hsa-miR-301a-3p
- hsa-miR-301b-3p
- hsa-miR-3127-5p
- hsa-miR-3135b
- hsa-miR-3139
- hsa-miR-3162-3p
- hsa-miR-335-3p
- hsa-miR-342-5p
- hsa-miR-34a-5p
- hsa-miR-3666
- hsa-miR-3691-3p
- hsa-miR-3918
- hsa-miR-3973
- hsa-miR-4271
- hsa-miR-4295
- hsa-miR-4300
- hsa-miR-4466
- hsa-miR-4476
- hsa-miR-4487
- hsa-miR-4533
- hsa-miR-454-3p
- hsa-miR-4651
- hsa-miR-4652-3p
- hsa-miR-4664-5p
- hsa-miR-4672
- hsa-miR-4706
- hsa-miR-4725-3p
- hsa-miR-4731-5p
- hsa-miR-4743-3p
- hsa-miR-4749-5p
- hsa-miR-4786-3p
- hsa-miR-5010-3p
- hsa-miR-519a-3p
- hsa-miR-519b-3p
- hsa-miR-519c-3p
- hsa-miR-520g-3p
- hsa-miR-520h
- hsa-miR-548aj-5p
- hsa-miR-548aw
- hsa-miR-548f-5p
- hsa-miR-548g-5p
- hsa-miR-548o-3p
- hsa-miR-548x-5p
- hsa-miR-5591-5p
- hsa-miR-561-3p
- hsa-miR-607
- hsa-miR-608
- hsa-miR-615-3p
- hsa-miR-6510-5p
- hsa-miR-671-5p
- hsa-miR-6726-5p
- hsa-miR-6737-5p
- hsa-miR-6741-3p
- hsa-miR-6741-5p
- hsa-miR-6747-5p
- hsa-miR-6748-5p
- hsa-miR-675-5p
- hsa-miR-6768-5p
- hsa-miR-6769a-5p
- hsa-miR-6769b-5p
- hsa-miR-6777-5p
- hsa-miR-6780b-5p
- hsa-miR-6781-5p
- hsa-miR-6783-5p
- hsa-miR-6786-5p
- hsa-miR-6812-5p
- hsa-miR-6819-5p
- hsa-miR-6875-3p
- hsa-miR-6876-5p
- hsa-miR-6889-5p
- hsa-miR-6894-5p
- hsa-miR-708-5p
- hsa-miR-7154-3p
- hsa-miR-7155-5p
- hsa-miR-744-5p
- hsa-miR-760
- hsa-miR-765
- hsa-miR-766-5p
- hsa-miR-920
- hsa-miR-939-5p

microRNA set: CHERP
